Organism: Homo sapiens
Source: ChEA3 tissue library, upper GI
Content: genes co-expressed with the factor in samples of this tissue

Co-expressed genes (300):
DDHD1, ADAMTSL3, MIPOL1, INTU, FRK, MAB21L3, CYP46A1, FSIP2, TMEM212, TBC1D8B, FCRL5, CCDC122, TMEM45A, FAM228B, NOPCHAP1, FBXO15, PCDHA4, REL, RPAP2, WDPCP, TTC7B, KPNA5, OPHN1, HLA-DQA1, ADAM32,
SHISA9, CFAP69, IGHVII-30-43, CFAP54, KCNV1, CCDC144A, KYNU, SPTLC3, CLN5, CCDC169, PARP15, NFX1, ZNF37A, REXO1L1P, CDKL5, AP002962.1, KLRD1, KIAA1328, ATP9B, TFPI, ZC3H11D, GNRHR2, SPATA6L, LCLAT1, RP11-749H20.3,
TRAPPC3L, NEDD4, SLC35E3, ASTN2, CYSLTR1, XAF1, SOD2, BLOC1S6, C2CD3, ASB3, MTRFR, RPS6KA5, ORC4, FAM241A, SPINK9, ZNF37BP, CHST12, MCF2L2, L2HGDH, ZNF480, SCD5, SRD5A1, CACNA1A, SAG, CFAP251,
SFT2D2, GRAMD4P3, SZT2, CLN3, MMS22L, TPH2, PEAK1, ZSCAN30, HTN1, RP11-286N22.8, ZAN, RP11-91J3.1, NAV3, HNRNPA1P54, ZBTB8B, TCAF2, POTEC, GPR137C, ARHGAP28, AC073333.1, SCLY, SYTL2, LINC02898, RILPL1, GBP4,
TPRXL, CFLAR, SLC4A8, KIR3DX1, FAM111B, NXPE3, USP33, SULT1B1, FTO, ZNF493, XRCC2, AC009299.4, RP3-428A13.1, ATXN3, C5AR2, ODF2L, PGBD4, TNFRSF9, FBXL18, AP1M1, CCDC144BP, SLCO6A1, LILRB4, ACBD7, TRIM72,
KCNJ15, ABCC9, SPP2, GDPGP1, MORC4, LPIN1, SMAD2, OR5AK3P, CCL5, ZKSCAN3, ZNF774, CTD-2267D19.7, MTHFD2P1, CCND3P2, AC109486.1, SFI1, RPS4XP5, TOGARAM2, ZNF445, TSLIG3C, GYG2P1, SSTR2, PUS7L, CT45A8, MRPL42,
ORC6, RPL7P35, TCTN1, CSN2, XKR9, AL136097.1, HERC2P8, NPM1P40, RBM22P6, FYB2, FBXO48, CTD-2062F14.2, AL023875.1, PSG6, RP11-580J4.1, BCAS4, TRIM73, SLC9A4, GABPB2, GSG1, ADAMTS4, MGAT4C, ORAI2, MTO1, KCNE4,
MPV17L, FAM221A, RP11-570J4.2, AF111168.1, AC005255.6, ALPK1, PTGIR, RP11-111M22.2, HERC2P5, AC131056.6, ADGRD2, DPPA4, LYRM7, SCIN, BTBD1, NCMAP, OR5A1, HTRA4, TMC2, SCAND2P, ZNF397, IKZF3, TTL, ZNF121, MYO15A,
ABCA9, SAGE1, APOBEC3D, PRRG3, MEIOC, SULT1A1, RP11-192C21.3, EIF4E, LRRC69, CEP43, RP1-76C18.1, RP11-483E23.9, KCNJ3, RP11-347C12.12, MX2, FBXL20, AC139085.2, ZNF506, ADH4, CYP3A5, WFDC11, RCC2P3, PHB1P8, CA5A, VSTM1,
RP11-274M17.1, RP11-325O24.5, COL8A1, ABRAXAS1, GPALPP1, KLLN, NXNL2, CCDC90B, SSH1, IFI44L, OR8K2P, GOLGA8G, TFDP2, GJA8, ZNF490, SLC11A1, RP11-548K12.13, TMEM91, ZSWIM1, PRDM5, SRGAP2B, ZNF556, MOSPD2, ZDHHC15, CYP4F9P,
YIPF4, CYB5R5, PDGFA, ZNF333, ERVW-1, RP11-574M7.1, MYLK3, PCDHB1, PIAS2, RHD, ITGAX, ZNF224, SLC22A14, SLFN12L, WTIP, RP11-640I15.2, MT-ND3, MOGAT3, TRIM69, RP11-126M14.1, ASB4, OR7D2, ZNHIT1, ACSM2A, SLC24A4,
FAM47DP, PDZD7, METTL21A, TAAR5, PDE12, OR4K1, MARK2P10, ZNF414, BCDIN3D, ANKRD20A8P, RP11-11L12.2, FAM153B, CFAP74, RP11-113I24.1, PGBD2, RP11-639F1.2, HTN3, TIMM50, SDC3, TLCD2, RP11-10O17.1, LRRC74B, ADIG, KLHL34, CDH6

Transcription factor: ZNF471 (zinc finger protein 471)
